# retinitis pigmentosa 69

Organism: Xenopus tropicalis
Source: Alliance of Genome Resources disease annotations
Evidence codes: IEA electronic annotation

A retinitis pigmentosa that has material basis in mutation in the KIZ gene on chromosome 20p11.

Associated genes (1):
- kiz (kizuna centrosomal protein): implicated via orthology, IEA based on KIZ (Hsa)

Identifier: DOID:0110410
Synonyms: KIZ-related condition; KIZ-RELATED DISORDERS; KIZ-RELATED RETINOPATHY; RP69
Parent terms: is a autosomal recessive disease; is a retinitis pigmentosa
